microRNA set: mir-136
Organism: Sus scrofa
Source: miEAA, miRBase Family precursor

microRNAs (1):
- ssc-mir-136
